# complement-dependent cytotoxicity

Organism: Homo sapiens
Source: miEAA, miRPathDB GO Biological process mature

microRNAs (1):
hsa-miR-4489
